Organism: Candida tropicalis MYA-3404
Source: Gene Ontology annotations
Aspect: biological process
Evidence codes: IEA electronic annotation

Genes annotated directly: acts upstream of or within, IEA (76):
CTRG_01751, MSN4, GPX3, SSK2, CTRG_02606, ALO1, TAC1, ZCF29, YDJ1, DPB4, CTA26, HSP21, CTRG_02435, TTR1, CTRG_02226, TRR1, SSK1, CTRG_04829, CTRG_03082, CTRG_05951, MAD2, STP2, HAP42, CTRG_02571, CMK2,
YFH1, CTRG_02336, RFX2, CMK1, PEX1, MPS1, SFP1, SKN7, RAD50, CKA2, MKC1, ATG1, GSH2, FDH3, PST1, PRX1, MDR1, YBP1, CTRG_02723, CAP1, CTRG_00284, CAT1, TPS2, DAL81, PHO84,
TFP1, SOD2, SSU81, TRX1, YCP4, CTRG_03353, RAP1, NDT80, AFT2, RAS1, CTRG_03375, RAD52, GAL10, HOG1, PPZ1, MED3, PST2, DDR48, GLR1, MRE11, CTRG_00572, GCN4, CIP1, GCN2, SAC6,
GOA1

Further genes annotated to more specific terms (8):
CHK1 ARF1 RTG3 OLE1 CTRG_01132 RTG1 HAT2 HAT1

GO term: cellular response to oxidative stress
Any process that results in a change in state or activity of a cell (in terms of movement, secretion, enzyme production, gene expression, etc.) as a result of oxidative stress, a state often resulting from exposure to high levels of reactive oxygen species, e.g. superoxide anions, hydrogen peroxide (H2O2), and hydroxyl radicals.
Identifier: GO:0034599
Parent terms: is a response to oxidative stress; is a cellular response to chemical stress
Child terms with annotated genes: cellular response to reactive oxygen species (15); symbiont defense to host-produced reactive oxygen species (1)
